# GOBP_PARALLEL_ACTIN_FILAMENT_BUNDLE_ASSEMBLY

Organism: Mus musculus
Source: MSigDB 2026.2.Mm, GO biological process

parallel actin filament bundle assembly

Members (8):
Aif1, Espn, Fmn1, Fmn2, Fscn1, Spire1, Spire2, Ush1c

Exact source: GO:0030046
